Organism: Bos taurus
Source: Gene Ontology annotations
Aspect: cellular component
Evidence codes: IBA biological aspect of ancestor; IDA direct assay; IEA electronic annotation; ISS sequence or structural similarity

Genes annotated directly (7):
- AGPAT4 (1-acylglycerol-3-phosphate O-acyltransferase 4): is active in, IEA; IBA
- BCL2 (BCL2 apoptosis regulator): is active in, IBA; ISS | located in, IEA; ISS
- FBXL4 (F-box and leucine rich repeat protein 4): is active in, IEA | located in, IEA; ISS
- MAPKAP1 (MAPK associated protein 1): is active in, ISS; IEA | located in, ISS; IEA
- MFF (mitochondrial fission factor): located in, IDA PMID:18353969; IEA; ISS | is active in, IBA
- MTCH2 (mitochondrial carrier 2): is active in, ISS; IEA | located in, ISS; IEA
- TIGAR (TP53 induced glycolysis regulatory phosphatase): located in, ISS

Genes annotated directly: located in, IEA (72):
- A0A3Q1M7N8
- A0A3Q1N2B6
- A0AAA9SJ06
- A0ABI0NSY0
- ACSL1 (acyl-CoA synthetase long chain family member 1)
- ACSL5 (acyl-CoA synthetase long chain family member 5)
- ACSL6 (acyl-CoA synthetase long chain family member 6)
- AIFM2 (AIF family member 2)
- ARMC10 (armadillo repeat containing 10)
- ARMC12 (armadillo repeat containing 12)
- ARMCX3 (armadillo repeat containing X-linked 3)
- ATF2 (activating transcription factor 2)
- BAK1 (BCL2 antagonist/killer 1)
- BCL2L1 (BCL2 like 1)
- BID (BH3 interacting domain death agonist)
- CHDH (choline dehydrogenase)
- CNR1 (cannabinoid receptor 1)
- CPT1A (carnitine palmitoyltransferase 1A)
- CYB5D2 (cytochrome b5 domain containing 2)
- DMPK (DM1 protein kinase)
- DNAJC11 (DnaJ heat shock protein family (Hsp40) member C11)
- EXD2 (exonuclease 3'-5' domain containing 2)
- FOXO3 (forkhead box O3)
- G1K1D0
- GCK (glucokinase)
- GK2 (glycerol kinase 2)
- HAX1 (HCLS1 associated protein X-1)
- HK2 (hexokinase 2)
- HK3 (hexokinase 3)
- HKDC1 (hexokinase domain containing 1)
- LOC615045 (phospholipase A2, membrane associated)
- LRRK2 (leucine rich repeat kinase 2)
- MAOB (monoamine oxidase B)
- MAVS (mitochondrial antiviral signaling protein)
- MIEF1 (mitochondrial elongation factor 1)
- MIGA1 (mitoguardin 1)
- MTARC2 (mitochondrial amidoxime reducing component 2)
- MTOR (mechanistic target of rapamycin kinase)
- MTX1 (metaxin 1)
- MTX2 (metaxin 2)
- MTX3 (metaxin 3)
- MUL1 (mitochondrial E3 ubiquitin protein ligase 1)
- NEU4 (neuraminidase 4)
- NLRX1 (NLR family member X1)
- NME4 (NME/NM23 nucleoside diphosphate kinase 4)
- PGAM5 (PGAM family member 5, mitochondrial serine/threonine protein phosphatase)
- PGRMC2 (progesterone receptor membrane component 2)
- PI4KB (phosphatidylinositol 4-kinase beta)
- PPP1R15A (protein phosphatase 1 regulatory subunit 15A)
- PRKN (parkin RBR E3 ubiquitin protein ligase)
- QTRT1 (queuine tRNA-ribosyltransferase catalytic subunit 1)
- QTRT2 (queuine tRNA-ribosyltransferase accessory subunit 2)
- RPS6KB1 (ribosomal protein S6 kinase B1)
- SARM1 (sterile alpha and TIR motif containing 1)
- SH3GLB1 (SH3 domain containing GRB2 like, endophilin B1)
- SLC25A47 (solute carrier family 25 member 47)
- SLC44A1 (solute carrier family 44 member 1)
- SLC8A3 (solute carrier family 8 member A3)
- SOX10 (SRY-box transcription factor 10)
- SPIRE1 (spire type actin nucleation factor 1)
- STARD7 (StAR related lipid transfer domain containing 7)
- TAFAZZIN (tafazzin, phospholipid-lysophospholipid transacylase)
- TOMM20
- TOMM20L
- TOMM22
- TOMM34
- TOMM40
- TOMM5
- TOMM6
- TOMM7
- UBC (ubiquitin C)
- VPS13A (vacuolar protein sorting 13 homolog A)

Genes annotated directly: is active in, IBA | located in, IEA (11):
- A0A3Q1LRT3
- A0A3Q1LWN7
- A0A3Q1MAH7
- CISD1 (CDGSH iron sulfur domain 1)
- KMO (kynurenine 3-monooxygenase)
- LOC107132671 (FUN14 domain-containing protein 1-like)
- MFN1 (mitofusin 1)
- MFN2 (mitofusin 2)
- MIEF2 (mitochondrial elongation factor 2)
- SLC25A46 (solute carrier family 25 member 46)
- VAT1 (vesicle amine transport 1)

Genes annotated directly: located in, IEA; ISS (12):
- GK (glycerol kinase)
- HK1 (hexokinase 1)
- MAOA (monoamine oxidase A)
- MGST1 (microsomal glutathione S-transferase 1)
- MTFR1L (mitochondrial fission regulator 1 like)
- PGRMC1 (progesterone receptor membrane component 1)
- SFXN2 (sideroflexin 2)
- SNN (stannin)
- STAR (steroidogenic acute regulatory protein)
- STING1 (stimulator of interferon response cGAMP interactor 1)
- SYNJ2BP (synaptojanin 2 binding protein)
- TOMM40L

Genes annotated directly: located in, IEA; ISS | is active in, IBA (4):
SPATA18 FATE1 RHOT2 PDE2A

Genes annotated directly: is active in, IBA (5):
A0A3Q1MR62 BCL2A1 BCL2L10 BCL2L2 F1MV39

Genes annotated directly: is active in, IEA (4):
- UFL1 (UFM1 specific ligase 1)
- COASY (Coenzyme A synthase)
- TRAF3IP3 (TRAF3 interacting protein 3)
- PPTC7 (protein phosphatase targeting COQ7)

Genes annotated directly: located in, ISS; IEA (22):
ARMC1, PTRH2, CYB5R3, MSTO1, LOC507201, UBB, CPT1B, DNM1L, RTN4IP1, LETMD1, TRABD, MYOC, COX14, HADHB, SLC44A2, RMDN3, SPATA19, MIGA2, RSAD2, SAMM50, PRNP, MGST3

Genes annotated directly: is active in, IBA | located in, ISS; IEA (12):
ATAD1, BAX, BNIP3, BNIP3L, CISD2, FIS1, FUNDC1, FUNDC2, GDAP1, MARCHF5, MGARP, PLD6

Genes annotated directly: is active in, IEA | located in, IEA (4):
- ZNFX1 (zinc finger NFX1-type containing 1)
- ANGEL1 (angel homolog 1)
- DELE1 (DAP3 binding cell death enhancer 1)
- GPAM (glycerol-3-phosphate acyltransferase, mitochondrial)

Genes annotated directly: is active in, IBA | located in, IEA; ISS (4):
VDAC3, VDAC1, VDAC2, RHOT1

Further genes annotated to more specific terms (3):
A0A3Q1MFK5 A0AAA9TR27 GRK2

GO term: mitochondrial outer membrane
The outer, i.e. cytoplasm-facing, lipid bilayer of the mitochondrial envelope.
Identifier: GO:0005741
Synonyms: mitochondrion outer membrane; outer mitochondrial membrane; outer mitochondrion membrane
Parent terms: is a mitochondrial membrane; is a organelle outer membrane
Child terms with annotated genes: cytoplasmic side of mitochondrial outer membrane (7); outer mitochondrial membrane protein complex (20)
